Gene list: Dianzani autoimmune lymphoproliferative syndrome
Species: Homo sapiens
Database: Enrichr library Rare Diseases AutoRIF ARCHS4 Predictions
Set type: genes associated with a disease
Resource: https://amp.pharm.mssm.edu/geneshot/

Genes (200):
PILRA ARHGEF1 CSF2RB SIRPB1 STX11 CCR1 ADAR FYB1 TRIM22 DDX59 TGFB1 MPEG1 CDC42SE1 CYTIP TNFRSF14 FGR ARHGAP4 RIPOR2 HLA-B RASAL3 FERMT3 LILRB2 TYMP NCF1B RIN3
B2M LILRA6 NCF4 CYTH4 CYTH1 CTSS ABTB1 PIK3CD AKNA SH3BP1 NLRP1 TLR2 BTN3A3 WIPF1 SPI1 NBEAL2 TCIRG1 STAT5B STK4 AOAH LSP1 IL2RA IL6R NCF1 ACAP1
GBP5 TMC6 TYROBP ARHGAP25 VAV1 DOCK8 GRK2 LILRA1 GPSM3 ITGAX ARRB2 C5AR1 MYO1F IL18RAP CD247 LILRB3 TAP1 IL26 IL10RA ARHGAP27 DOK2 LCP2 PTPN6 SLC43A2 ABCA7
EVI2B IL16 LITAF GBP2 PRKCH FPR1 LYN TAGAP NCF2 NLRC5 DOCK2 ARHGAP9 RAC2 DPEP2 DEF6 STAT6 CFP RASSF2 STXBP2 SASH3 PTPRC PIK3R5 HLA-A SLC12A6 ADAM8
PSTPIP1 SIPA1 PARVG PLCB2 MOB3A GMIP HCLS1 ADGRE5 HRH2 STK10 ITGAL RASGRP4 TMC8 ADGRE2 CORO7 ARHGAP45 LILRA2 SUN2 GIMAP5 THEMIS2 HLA-C ADCY7 SLC11A1 CORO1A IL17RA
IKZF1 IRF1 NOD2 ISG20 MYO9B RNF166 PTK2B VASP CSK SMAP2 ZDHHC18 LGALS9 RUNX3 KCNAB2 TRBV30 CCDC88B HK3 ARHGAP30 CD48 COTL1 EFHD2 TLR8 RHOG SELPLG TRAF3IP3
RASSF5 CASP4 TNFSF8 PPM1M LRCH4 CD3E WAS HCK HLA-E PCED1B PRKCD RASGRP2 LCP1 GIMAP1-GIMAP5 PTAFR TRAV3 FGD3 FMNL1 PSD4 ADA2 JAK3 CD53 IL22 LRRC25 ZAP70
SIRPB2 MYO1G ICAM3 VSIR ATG16L2 TBC1D10C IRF9 ITGAM TNFRSF1B PTPRE TIMM8AP1 SIGLEC9 IL2RG APBB1IP ARAP1 PLEKHO2 NFAM1 LAPTM5 NCKAP1L SLC12A9 APOBR GNAI2 PPP1R18 GRK6 OSCAR
